Organism: Homo sapiens
Source: ChEA3 tissue library, endocrine glands
Content: genes co-expressed with the factor in samples of this tissue

Co-expressed genes (300):
TLX2 BRSK1 FAM131B GCG GFY FOXD4L1 TEX14BP OTOP3 FOXD4 RELL2 RPL23AP84 ZNF296 BRSK2 H2AB2 RP11-627D16.2 EPOP RP11-761B3.1 CGB1 AC024937.2 COL26A1 SETP14 ADGRB1 RP11-779O18.2 CH507-42P11.2 ALOXE3
TMEM235 KCNJ4 CCDC89 EPGN GOLGA8T RP11-19N8.3 C1QTNF8 GARIN5B CRYBA2 LYZL1 REXO1L11P YBX3P1 NXPE2 B4GALNT4 RP11-451F20.1 FGF19 NHLH1 FBXO41 NMNAT1P3 PGLYRP3 KIFC2 EEF1A2 REXO1L8P RP11-459D22.1 AC017104.4
RPS15P9 PLPPR3 MELTF CEACAM7 RP11-644F5.15 LL0XNC01-240C2.1 ALOX12B PLP1 RP11-432I13.5 NPFFR2 MT-ATP8 EFNB3 TGFBR3L RFPL4A RP11-1099M24.7 RP1-13D10.3 ZNHIT1P1 NLGN2 ASIC1 MPP2 FAM50A SPATA17 FGF17 DPY19L2P5 BHLHE22
TNFRSF21 SMCO3 RP11-40A7.2 PIK3C2G RP11-1166P10.1 SRRM5 ASPHD2 TLX1 GRIN1 F7 C9orf57 RP11-395L14.13 NLGN4X AKR1C3 BEGAIN GAREM2 RP11-370B6.1 GATA3 SLCO6A1 COX11P1 IL12A AC004381.6 FMN2 RCN1P1 PLAT
TEX28 RP11-576N17.4 CALR3 SELL RP11-1O7.1 RET LRRIQ4 MROH4P HCAR1 RP5-935K16.2 VN1R11P NTF6A SIRPAP1 DCAF12L2 GDA OR1F2P OSGIN2 SPAG6 CTB-60B18.10 CHD3 IGHEP1 CRIM1 SCN10A SMKR1 FAM107B
MCIDAS ABLIM3 RP11-339B21.8 IFNL3P1 TSSK5P SLC9A3P1 HMGB3P26 CT476828.11 CT476828.22 KLF18 VN1R107P CYP4F33P EFNA2 SAP18P3 SHC2 RP11-178L8.4 RP11-640N20.9 CTC-563A5.4 ERICH2 MTCO2P4 SGK1 ERLN DUXAP5 CTD-2396E7.7 RP11-603B24.2
SPMIP9 SCAMP5 FRG2EP VN1R46P SH3KBP1 EPHA7 RP11-338C15.2 NSMF FNDC7 RAB6D HCN2 CCDC78 PDSS1P2 PRDM12 AC004231.7 PSMD1 SCAF1 SHBG SCRN1 RP11-168A11.4 PRSS33 SLC22A6 ZKSCAN8P2 SENP3 PAPOLB
PAX1 CCDC86 PGCKA1 SPATA2 MSX2 SESN2 RP11-290I21.2 RP13-685P2.8 HMGXB3 CATSPERQ TMEM95 FAM171A1 CTD-2623N2.3 KL RAB11FIP5 CADM4 LYARP1 SPAG1 CACNG4 AP000648.6 SRCAP RP11-407N17.2 RP11-235D19.2 COL22A1 TRIM53BP
KREMEN2 CTF2P EPN3 ANKRD34B RP11-313I2.7 LIMA1 H1-0 GGN BAMBI OR56A5 LYNX1 MICALL1 RP11-545J16.1 FOXL2 ATF4 AC115115.4 TOPAZ1 CFAP141 LHB KRT18P64 GS1-257G1.1 FBXL19 RP11-434D2.9 MARK4 ASS1P12
DSC2 KRT80 PPY SPRR1A VN1R13P RP11-349G13.2 SLC17A5 PSG4 PVALB PGAM1P3 BPIFC SPOCK3 GPR152 CTPS1 SLC9D1 TTLL8 RPSAP22 PCDHA14 KRT18P23 STX3 KRT20 CRACD RP6-99M1.1 GIGYF2 PABPN1L
RP11-613F22.7 VMO1 RP13-77O11.11 SLC4A3 QRFP HCFC1 TINF2 SLCO4A1 KRT9 RASGRF2 PDIA2 RP11-435F17.3 TXNRD3 PEX5L SRRM3 RP11-638I8.1 DEFA5 CICP13 TGFB1 TMEM185B HIRAP1 SLC4A2 MAP2K7 UGT2B26P RGS11
PDIA3P2 SPATA25 MAP3K10 FAM209B CD109 DASS-23B5.1 DAP3P1 DAXX RP1-13D10.2 NCKIPSD ENTREP2 PHLDA2 RP11-361F15.5 GPR150 PYGO1 GHRH DYNLL1P4 INS SOCS2 DUSP8 REG1A SPTBN4 SIX2 HAGHL ENPEP

Transcription factor: RBPJL (recombination signal binding protein for immunoglobulin kappa J region like)
